familial visceral myopathy
Homo sapiens, GenCC gene-disease validity submissions

Identifier: MONDO:0016829

Genes (1):
- ACTG2 (actin gamma 2, smooth muscle): supportive (autosomal dominant, Orphanet) PMID:22960657; strong (autosomal dominant, PanelApp Australia) PMID:22960657 PMID:24337657
